Organism: Candida parapsilosis CDC317
Source: Gene Ontology annotations
Aspect: biological process
Evidence codes: IEA electronic annotation

Genes annotated directly (1):
- SAC6 (fimbrin): acts upstream of or within, IEA

Further genes annotated to more specific terms (1):
MYO2

GO term: actin filament bundle assembly
The assembly of actin filament bundles; actin filaments are on the same axis but may be oriented with the same or opposite polarities and may be packed with different levels of tightness.
Identifier: GO:0051017
Parent terms: is a cellular component assembly; is a actin filament bundle organization
Child terms with annotated genes: parallel actin filament bundle assembly (1)
